# autosomal dominant nonsyndromic deafness 64

Organism: Rattus norvegicus
Source: Alliance of Genome Resources disease annotations
Evidence codes: IEA electronic annotation

An autosomal dominant nonsyndromic deafness that has material basis in mutation in the DIABLO gene on chromosome 12q24.

Associated genes (2):
- Diablo (diablo, IAP-binding mitochondrial protein): implicated via orthology, IEA based on DIABLO (Hsa)
- Diablol1 (diablo, IAP-binding mitochondrial protein like 1): implicated via orthology, IEA based on DIABLO (Hsa)

Identifier: DOID:0110585
Synonyms: autosomal dominant deafness 64; autosomal dominant nonsyndromic hearing loss 64; DFNA64
Parent terms: is a autosomal dominant nonsyndromic deafness
